# cyc (cycle)

Organism: Drosophila melanogaster
Source: GTRD 18.06
Method: at least one ChIP-seq meta-cluster of the factor in the promoter, -1000 to +100 bp from the transcription start site

Bound genes (2208):
14-3-3zeta, 140up, Abi, Ac78C, Acat1, Acbp1, Acbp2, Acn, ACOX1, Acox57D-d, Acsf2, Acsl, Act5C, Ada3, Adck1, Adck5, Adgf-A2, Adk2, Aef1, Afg3l2, Afti, Agpat3, Agps, Agxt, alc,
Ald1, Alg3, Alh, alien, Alp10, Alp9, alpha-Est10, alpha-Est5, alpha-Man-Ib, alpha-Man-IIb, alphaCOP, Als2, alt, Ama, amon, AMPdeam, amrt, Amun, Ank2, anox, Anp, AnxB10, aos, AOX3, AP-2alpha,
aph-1, Aplip1, Apoltp, app, APP-BP1, apt, Aptx, aralar1, ArfGAP3, Argk1, Arl1, Arl5, Arp5, Arr1, Art3, aru, Asator, Asciz, asl, AsnRS, ASPP, asrij, asRNA:CR11538, asRNA:CR31084, asRNA:CR42254,
asRNA:CR43243, asRNA:CR43257, asRNA:CR43481, asRNA:CR43629, asRNA:CR43885, asRNA:CR44031, asRNA:CR44065, asRNA:CR44169, asRNA:CR44181, asRNA:CR44340, asRNA:CR44382, asRNA:CR44429, asRNA:CR44431, asRNA:CR44512, asRNA:CR44841, asRNA:CR44892, asRNA:CR44960, asRNA:CR44996, asRNA:CR45008, asRNA:CR45108, asRNA:CR45136, asRNA:CR45163, asRNA:CR45175, asRNA:CR45264, asRNA:CR45682,
asRNA:CR45804, asRNA:CR45813, asRNA:CR45822, asRNA:CR45827, asRNA:CR45908, asRNA:CR45928, asRNA:CR45951, asRNA:CR45960, asRNA:CR45999, asRNA:CR46044, asRNA:CR46105, asRNA:CR46145, asRNA:CR46264, Atet, Atg17, Atg18a, Atg2, Atg4b, Atg6, Atg7, Atpalpha, ATPsynE, b, Bacc, ball,
Bap60, barc, bark, bbg, BBIP1, bbx, BCAS2, bcd, bcn92, BEAF-32, beat-IV, Bem46, ben, Best1, beta4GalNAcTB, betaggt-I, betaTub56D, betaTub97EF, Bgb, BI-1, bic, bigmax, bin3, blot, blow,
blw, bnb, bnl, boca, BomBc2, BomBc3, BomS2, BomS3, BomT3, Boot, bowl, Br140, Brf, brm, Brms1, brp, bru2, bru3, brun, brwl, Btk, btsz, Bulli, bves, by,
C1GalTA, C3G, cact, Cad96Cb, cag, CAH3, CAH6, caly, CaMKII, CAP, Cap-H2, capu, car, CARPB, CASK, CBP, Cbp20, Cbs, CCHa1-R, Cchl, CCT3, Cdc16, Cdc7, Cdk12, Cdk4,
Cds, Cen, CenG1A, CG10062, CG10077, CG10098, CG10147, CG10164, CG10175, CG10194, CG10208, CG10274, CG10300, CG10324, CG10337, CG10338, CG10345, CG10365, CG10366, CG10383, CG10413, CG10418, CG10428, CG10433, CG10467,
CG10479, CG10505, CG10527, CG10555, CG10600, CG10602, CG10621, CG10628, CG10660, CG10694, CG10738, CG10747, CG10802, CG10804, CG10898, CG10962, CG1105, CG11151, CG11170, CG11227, CG11247, CG11248, CG11267, CG11309, CG11357,
CG11378, CG1142, CG11444, CG11523, CG11537, CG11593, CG11594, CG11655, CG11695, CG11723, CG11741, CG11755, CG11857, CG11878, CG11899, CG11961, CG11964, CG11975, CG12016, CG12024, CG12025, CG12075, CG1208, CG12093, CG12096,
CG12106, CG12118, CG1213, CG12177, CG12194, CG12236, CG12241, CG12268, CG1227, CG12299, CG12301, CG12316, CG12321, CG12355, CG1236, CG12374, CG12379, CG12499, CG12535, CG12605, CG12643, CG1271, CG12744, CG1275, CG12877,
CG12909, CG12912, CG12929, CG12935, CG12942, CG12963, CG12986, CG12992, CG13016, CG13018, CG13055, CG13082, CG1309, CG13097, CG13101, CG13168, CG13185, CG13204, CG13220, CG13252, CG13293, CG13315, CG13323, CG13339, CG13385,
CG13386, CG13390, CG13501, CG1354, CG13566, CG13631, CG13671, CG13739, CG13807, CG13813, CG13850, CG13876, CG13887, CG13896, CG13901, CG13912, CG13919, CG13921, CG13931, CG13933, CG13954, CG13994, CG14100, CG14120, CG14131,
CG14186, CG14280, CG14352, CG14434, CG14495, CG14502, CG14535, CG14556, CG14610, CG14629, CG14636, CG14669, CG14762, CG14805, CG14817, CG14818, CG14830, CG14853, CG14855, CG14857, CG14860, CG14882, CG14933, CG14965, CG14968,
CG14984, CG15011, CG15019, CG15043, CG15071, CG15082, CG15093, CG15096, CG15097, CG15111, CG15118, CG15120, CG15141, CG15172, CG15211, CG1523, CG15237, CG15312, CG15343, CG15390, CG15406, CG15646, CG15653, CG15717, CG1572,
CG15747, CG15771, CG15784, CG15822, CG15861, CG15891, CG15892, CG15905, CG1607, CG1620, CG1628, CG1632, CG1635, CG1640, CG1647, CG1662, CG16721, CG16758, CG16779, CG16854, CG17028, CG17104, CG17108, CG17121, CG17129,
CG17260, CG17261, CG17271, CG17294, CG17328, CG17378, CG17570, CG17574, CG17625, CG17646, CG17726, CG1774, CG17754, CG17778, CG17834, CG1785, CG17896, CG1792, CG17977, CG17982, CG18094, CG18128, CG1827, CG18343, CG18428,
CG18480, CG18549, CG18622, CG18661, CG18809, CG1902, CG1907, CG1943, CG1946, CG1965, CG2004, CG2100, CG2121, CG2200, CG2211, CG2246, CG2258, CG2269, CG2493, CG2519, CG2608, CG2614, CG2617, CG2656, CG2698,
CG2712, CG2765, CG2772, CG2816, CG2841, CG2921, CG2930, CG2993, CG30010, CG30089, CG3009, CG30114, CG30116, CG30122, CG30158, CG30197, CG3032, CG30339, CG30340, CG30357, CG30373, CG30403, CG3071, CG3104, CG31075,
CG31098, CG31102, CG31145, CG31176, CG31198, CG31221, CG31224, CG31262, CG31343, CG31368, CG31436, CG3149, CG31523, CG3165, CG31650, CG31689, CG31704, CG31705, CG31706, CG31710, CG31743, CG31778, CG31789, CG31807, CG31808,
CG31809, CG31855, CG31922, CG32017, CG32022, CG32075, CG32100, CG32115, CG32176, CG32182, CG32243, CG3226, CG32280, CG32452, CG32512, CG3253, CG32590, CG32687, CG32767, CG32795, CG32808, CG32856, CG32982, CG33116, CG33144,
CG33169, CG33170, CG33229, CG33331, CG33332, CG3342, CG33465, CG33510, CG33511, CG3356, CG33695, CG33792, CG33932, CG33995, CG33998, CG34038, CG34056, CG34112, CG34126, CG34162, CG34183, CG34195, CG34206, CG34221, CG34231,
CG34232, CG34242, CG34288, CG34290, CG34303, CG34310, CG3437, CG34370, CG34376, CG34384, CG34417, CG3552, CG3597, CG3609, CG3625, CG3635, CG3655, CG3698, CG3699, CG3734, CG3739, CG3740, CG3770, CG3788, CG3792,
CG3815, CG3829, CG3919, CG3927, CG3961, CG4022, CG4042, CG4049, CG4101, CG4116, CG4168, CG4199, CG42232, CG42245, CG42258, CG42260, CG42268, CG42306, CG42335, CG42336, CG42353, CG42360, CG42361, CG42379, CG42380,
CG42381, CG42382, CG4239, CG42394, CG42486, CG42496, CG42497, CG42524, CG42526, CG42541, CG42542, CG42588, CG42613, CG42637, CG42671, CG42673, CG42747, CG42750, CG42764, CG42795, CG42808, CG42837, CG4294, CG4297, CG43121,
CG4313, CG43163, CG43219, CG4325, CG43295, CG43345, CG43346, CG43658, CG43732, CG43736, CG43783, CG43814, CG43867, CG43894, CG44000, CG44001, CG44008, CG4408, CG44195, CG44286, CG44569, CG44838, CG4496, CG4497, CG45002,
CG45060, CG45064, CG45065, CG45101, CG45544, CG4558, CG4572, CG4586, CG4592, CG4593, CG46310, CG46311, CG4645, CG4658, CG4686, CG4707, CG4743, CG4752, CG4766, CG4820, CG4829, CG4860, CG4911, CG4914, CG4942,
CG5001, CG5004, CG5098, CG5131, CG5151, CG5191, CG5254, CG5335, CG5439, CG5500, CG5535, CG5541, CG5577, CG5611, CG5721, CG5757, CG5758, CG5805, CG5815, CG5835, CG5846, CG5853, CG5910, CG5953, CG5958,
CG5986, CG6048, CG6067, CG6178, CG6184, CG6204, CG6231, CG6295, CG6345, CG6462, CG6495, CG6503, CG6511, CG6550, CG6602, CG6664, CG6805, CG6833, CG6870, CG6891, CG6928, CG6962, CG6966, CG7029, CG7058,
CG7071, CG7083, CG7099, CG7115, CG7130, CG7148, CG7183, CG7208, CG7218, CG7220, CG7246, CG7330, CG7342, CG7362, CG7368, CG7369, CG7379, CG7384, CG7386, CG7394, CG7453, CG7458, CG7460, CG7484, CG7536,
CG7556, CG7601, CG7627, CG7632, CG7639, CG7668, CG7685, CG7694, CG7720, CG7728, CG7737, CG7744, CG7785, CG7789, CG7806, CG7810, CG7841, CG7882, CG7943, CG7950, CG7974, CG7988, CG7992, CG8001, CG8004,
CG8026, CG8034, CG8036, CG8043, CG8046, CG8051, CG8079, CG8100, CG8112, CG8132, CG8135, CG8142, CG8187, CG8188, CG8202, CG8209, CG8249, CG8306, CG8320, CG8360, CG8372, CG8419, CG8420, CG8490, CG8520,
CG8526, CG8531, CG8661, CG8773, CG8788, CG8813, CG8833, CG8834, CG8892, CG8907, CG9004, CG9062, CG9119, CG9147, CG9331, CG9338, CG9356, CG9394, CG9399, CG9436, CG9449, CG9467, CG9471, CG9498, CG9522,
CG9628, CG9641, CG9662, CG9674, CG9706, CG9727, CG9747, CG9760, CG9801, CG9815, CG9837, CG9890, CG9921, CG9948, CG9981, CG9992, chas, chb, Chchd2, Chd1, Chd64, CheA56a, cher, chif, CHMP2B,
chn, Chro, Cht11, Cht2, Cht7, CIA30, Ciao1, CIAPIN1, cic, cindr, Cipc, CkIalpha, ckn, Cln3, Clp, cm, cnc, Cnep1r2, CngA, Cnx99A, Coa8, cold, comm2, conv, Coop,
Coq3, Coq4, Coq7, coro, Corp, Cox17, COX5B, COX6B, Cp15, cpo, Cpr, Cpr72Eb, Cpsf100, CR15345, CR42490, CR43727, CR43972, CR45391, CROT, cry, CSN5, Csp, CstF64, CtBP, Cth,
Ctns, ctrip, CtsB, cu, cue, cuff, cv-2, cv-c, cwo, Cyp305a1, Cyp310a1, Cyp4d20, Cyp6a2, Cyp6u1, Cyp6v1, Cyt-c-p, D19A, D2hgdh, da, Dap160, daw, Daxx, Dci, dco, DCP2,
DCTN1-p150, DCTN6-p27, DEF8, deltaCOP, dgt4, Dh31-R, Dhc64C, Dhod, DhpD, Dhps, Dic1, didum, Dis3, dl, Dlc90F, dlp, dmGlut, DnaJ-H, DNaseII, dnc, dnd, dod, Dp, Dp1, dpa,
Dph1, Dph2, Dph4, Dpit47, Dpm2, Dpp10, dpr14, dpr20, dpr9, dpy, Drat, dre4, Dred, Dref, Drep3, Drp1, ds, dsd, Dso1, Dso2, Dsp1, dsx, Dtwd2, DUBAI, Duox,
dup, Dus2, Dus3, Dys, Dysb, E(spl)m2-BFM, E(spl)m3-HLH, E(spl)m7-HLH, E(spl)mbeta-HLH, E(spl)mdelta-HLH, E(var)3-9, e(y)2, E(z), E23, ebi, ed, eEF1alpha1, eEF1gamma, eEF5, egh, egr, eIF1, eIF2Bbeta, eIF3c, eIF4EHP,
eIF6, Eip74EF, elav, elm, EloB, Elp5, Elp6, Elys, EMC2B, EMC6, emp, EndoG, Eno, Ent2, Eo, Eogt, Epac, Ercc1, ERR, Etfb, Ets96B, eve, ex, eys, f-cup,
Faf2, Fam92, Fatp2, FBgn0001974, FBgn0001981, FBgn0003328, FBgn0004364, FBgn0026370, FBgn0028336, FBgn0032361, FBgn0033075, FBgn0033356, FBgn0033981, FBgn0035987, FBgn0036999, FBgn0050456, FBgn0050497, FBgn0052226, FBgn0053199, FBgn0086031, FBgn0086080, FBgn0259700, FBgn0259704, FBgn0259705, FBgn0260441,
FBgn0264816, FBgn0265180, FBgn0265191, FBgn0266526, FBgn0285962, fbl, Fbw5, Fbxl4, Fem-1, Fer1HCH, Fer2LCH, Fhos, fig, Fkbp14, fl(2)d, fliI, Flo2, Fmo-1, Fmo-2, fng, fog, for, fray, frc, frj,
fs(1)h, fs(2)ltoPP43, Fsn, FucTB, fus, futsch, fw, fws, fz2, fz3, Galphaf, gammaTub23C, Gapdh2, Gart, GatA, gb, Gbs-70E, Gbs-76A, gce, Gclc, Gclm, Gcn5, GCS2beta, Gdap2, Gfrl,
Gga, GIIIspla2, GILT2, Gint3, gish, Gk1, Gk2, GlcT, Glg1, Gli, Glo1, GluRIA, Glyp, Gmap, Gmd, Gmppa, GNBP1, GNBP2, GNBP3, Gnmt, gogo, Gorab, Gpo1, Gprk2, Gr64a,
Grip71, Grip84, gro, grp, Gs2, GstE13, GstS1, GstT4, GstZ2, gw, gwl, Gyc76C, H2.0, Hap40, Hat1, HBS1, hbt, Hdc, hdm, hebe, heix, Helz, Hem, HemK2, HERC2,
Herc4, Herp, Hers, Hex-A, Hex-C, Hexo2, hfw, Hibch, hid, His2Av, His3.3B, HisT, Hmbs, HmgZ, Hmt4-20, Hmu, Hnf4, hng3, hoe2, HP1b, HP4, HP6, Hpf1, Hph, hpo,
HPS1, Hr3, Hr96, Hrd3, hry, Hs3st-A, Hs6st, Hsc70-4, Hsc70-5, Hsp26, Hsp27, Hsp83, htk, Icmt, Ide, Idh3g, IFT52, IleRS, imd, ImpL2, inaF-B, inc, Incenp, Indy, Ing5,
Ino80, InR, insc, IntS11, IntS6, IntS9, Inx2, Inx7, Ip259, IP3K1, IP3K2, Ipk2, Ir94h, Irbp, Irbp18, Irk1, ITP, jbug, Jhbp2, Jheh1, jigr1, JIL-1, jing, JMJD6, JMJD7,
Jwa, Kah, KaiR1D, Kal1, Kank, Kap-alpha3, Karl, Kat60, kek3, Kif3C, kipf, klar, klu, Kmn2, Kpc1, kra, Krn, KrT95D, Ktl, l(1)G0320, l(2)34Fd, l(2)37Bb, l(2)gd1, l(2)k10201, l(3)04053,
l(3)05822, l(3)72Dn, l(3)psg2, lace, lama, Lamtor3, Lap1, larp, Larp7, Ldh, LeuRS-m, levy, lig, lin, lin-52, Liprin-beta, Liprin-gamma, Lipt1, Lkb1, Lmpt, lncRNA:CR30055, lncRNA:CR31044, lncRNA:CR31840, lncRNA:CR32636, lncRNA:CR32660,
lncRNA:CR33218, lncRNA:CR34335, lncRNA:CR42657, lncRNA:CR42794, lncRNA:CR42862, lncRNA:CR43174, lncRNA:CR43250, lncRNA:CR43287, lncRNA:CR43314, lncRNA:CR43399, lncRNA:CR43650, lncRNA:CR43700, lncRNA:CR43704, lncRNA:CR43716, lncRNA:CR43717, lncRNA:CR43837, lncRNA:CR43937, lncRNA:CR43940, lncRNA:CR43945, lncRNA:CR43963, lncRNA:CR43988, lncRNA:CR44091, lncRNA:CR44092, lncRNA:CR44096, lncRNA:CR44148,
lncRNA:CR44149, lncRNA:CR44260, lncRNA:CR44281, lncRNA:CR44365, lncRNA:CR44366, lncRNA:CR44415, lncRNA:CR44498, lncRNA:CR44503, lncRNA:CR44526, lncRNA:CR44528, lncRNA:CR44546, lncRNA:CR44547, lncRNA:CR44605, lncRNA:CR44618, lncRNA:CR44619, lncRNA:CR44635, lncRNA:CR44636, lncRNA:CR44661, lncRNA:CR44679, lncRNA:CR44699, lncRNA:CR44709, lncRNA:CR44712, lncRNA:CR44723, lncRNA:CR44741, lncRNA:CR44743,
lncRNA:CR44757, lncRNA:CR44758, lncRNA:CR44825, lncRNA:CR44867, lncRNA:CR44868, lncRNA:CR44893, lncRNA:CR44938, lncRNA:CR44966, lncRNA:CR44971, lncRNA:CR44985, lncRNA:CR45018, lncRNA:CR45039, lncRNA:CR45221, lncRNA:CR45234, lncRNA:CR45277, lncRNA:CR45297, lncRNA:CR45399, lncRNA:CR45419, lncRNA:CR45425, lncRNA:CR45444, lncRNA:CR45541, lncRNA:CR45542, lncRNA:CR45552, lncRNA:CR45568, lncRNA:CR45593,
lncRNA:CR45595, lncRNA:CR45609, lncRNA:CR45627, lncRNA:CR45643, lncRNA:CR45647, lncRNA:CR45650, lncRNA:CR45660, lncRNA:CR45668, lncRNA:CR45674, lncRNA:CR45677, lncRNA:CR45754, lncRNA:CR45793, lncRNA:CR45820, lncRNA:CR45906, lncRNA:CR46006, lncRNA:CR46060, lncRNA:CR46075, lncRNA:CR46210, lncRNA:CR46229, lncRNA:TS2, loco, loj, lola, lolal, Lon,
Lpin, LpR1, lqfR, LRR, LysX, M1BP, M6, M7BP, mAcon1, Mad, Magi, MagR, magu, Mal-A5, Mal-A7, Mal-A8, mamo, mars, mask, mbc, mbl, Mcad, mdy, Mec2, MED15,
MED16, MED17, MED25, MED27, MED30, MED6, MED7, mei-38, mei-41, melt, MEP-1, Mer, Mettl2, mew, Mfe2, MFS10, MFS14, MFS15, MFS18, MFS9, mgl, mgr, MICAL-like, MICU3, Mid1,
Miox, mir-210, mir-2491, mir-252, mir-275, mir-279, mir-287, mir-305, mir-308, mir-314, mir-4981, mir-956, Miro, Mkk4, mlt, Mmp2, Mms19, Mnat9, mnb, Mnr, Mob2, Moe, Mon1, Mondo, moody,
Mpc1, Mppe, mrj, mrn, mRpL20, mRpL23, mRpL24, mRpL37, mRpL41, mRpL54, mRpS10, mRpS2, mRpS23, mrt, ms(3)K81, msi, Msp300, Mtap, mtd, mthl1, Mtl, MtnC, mTor, Mtpalpha, MTPAP,
Mtr4, mts, Muc68D, Mur2B, muskelin, Muted, mxc, Mybbp1A, Myd88, Myo61F, Myo95E, MYPT-75D, Naa80, Nacalpha, Nadk1a, Nadk2, Naglu, nan, Naus, NC2alpha, Ncc69, ND-42, ND-51, ND-75, ND-ASHI,
ND-MWFE, ND-SGDH, Ndae1, Ndfip, neb, Neb-cGP, nebu, nej, Nelf-E, Nemp, Neos, Nep6, Nepl19, Nepl20, NFAT, Nhe3, NHP2, ninaA, ninaB, ninaC, ninaE, ninaG, NiPp1, NK7.1, NLaz,
Nlg2, Nlg4, nod, Non1, Nop56, Nopp140, nord, norpA, Nos, Npc1b, Npc2b, nrv1, Nrx-1, Ns2, Nsun2, Nt5b, Ntan1, Nuak, nuf, numb, Nup35, Nup37, Nup98-96, nw, nxf4,
Oatp30B, Oatp33Ea, Obp83g, Obp99a, Obp99b, Obsc, olf413, ome, onecut, Or9a, orb, orb2, Orct2, org-1, orion, Oseg2, Osi24, osp, OtopLa, out, ovm, oxt, oys, p24-1, p38a,
p53, P5CDh1, P5cr, P5cr-2, P5CS, Paics, Pak, Pal1, PAN3, PAPLA1, par-6, Patsas, pbl, pck, PCNA2, Pcyt1, Pde8, pdgy, Pdhb, Pdk, Pdp, Pdp1, Pdrg1, pds5, Pdss2,
Pdzd8, peng, per, Peritrophin-15a, pes, Pex11ab, Pex14, Pex16, Pex6, Pfdn6, Pfrx, PGAP2, pgc, Pgi, Pgk, Pgm1, Pgm2a, PGRP-LB, PGS1, ph-d, ph-p, phr6-4, Phs, phu, Phyhd1,
Pi3K21B, pico, Picot, Piezo, PIG-A, PIG-C, PIG-F, PIG-L, PIG-M, PIG-Q, PIG-U, PIG-Wb, pigs, Pino, pins, pippin, Pis, Pisd, pita, Pkn, Plap, Pld3, PlexA, pll, Pmm2,
Pngl, PNPase, pnut, PNUTS, pod1, PolD2, POLDIP2, Polr2B, Polr2F, Polr2H, Polr2J, Pomp, pont, Pop2, Pop4, porin, POSH, Poxm, Ppcdc, Ppcs, ppk29, PPO3, pr, prage, pre-mod(mdg4)-AB,
pre-mod(mdg4)-AD, pre-mod(mdg4)-AE, pre-mod(mdg4)-C, pre-mod(mdg4)-E, pre-mod(mdg4)-U, pre-mod(mdg4)-V, pre-mod(mdg4)-W, pre-mod(mdg4)-X, pre-mod(mdg4)-Y, Prps, prtp, Prx6a, Prx6c, ps, Psa, psidin, pst, pths, Ptp99A, Ptpa, Ptpmeg2, PTPMT1, puml, px, pyd,
Pyroxd1, pyx, qsm, qtc, r, r2d2, Rab18, Rab26, Rab27, Rab30, Rab32, Rab39, Rab3GAP1, Rab5, RabGGTa, RabGGTb, RabX4, Rac2, Rack1, Rad51D, RAF2, Ranbp21, Rap2l, RapGAP1, RasGAP1,
raw, Rb97D, Rbf2, Rbp1, Rbp6, Rbsn-5, Rcd-1r, Rcd5, rdgA, rdgC, Rdh1, rdog, rdx, Reck, RecQ5, ReepA, Reg-5, Regnase-1, regucalcin, Reph, Reps, REPTOR, retm, Rev1, Rfk,
Rgk1, Rgl, rgn, RhoBTB, RhoGAP16F, RhoGAP18B, RhoGDI, rictor, Rif1, Rim, rin, Rlip, RluA-1, Rme-8, RNaseZ, Rnp4F, RnrS, row, Rox8, RpL11, RpL13, RpL13A, RpL14, RpL18, RpL22,
RpL23A, RpL24, RpL27, RpL27A, RpL28, RpL31, RpL32, RpL34b, RpL35, RpL35A, RpL36, RpL37-1, RpL38, RpL39, RpL4, RpLP0, RpLP0-like, Rpn3, Rpn5, Rpp14a, Rpp20, RpS10b, RpS14b, RpS15Aa, RpS16,
RpS19b, RpS20, RpS21, RpS23, RpS25, RpS26, RpS27, RpS27A, RpS28b, RpS3A, RpS4, RpS5a, RpS7, Rrp1, Rrp40, Rrp5, Rrp6, Rs1, Rsbp15, rsh, rt, Rtca, Rtel1, Rtnl1, rumi,
S6KL, SAK, Sarm, Sbat, sbb, scaRNA:MeU1b-A234, scaRNA:MeU5-C46, scat, SCCRO4, Sclp, SCOT, scrt, Sdb, Sdc, sdk, Sdr, sds22, sea, Sec6, Sec61alpha, SecS, Seipin, Sema1a, Sema2b, Sema5c,
senju, SerRS, Setd3, Sf3a2, Sf3b6, Sfmbt, Sfp33A3, sgg, sgll, Sgs1, Shab, shep, shn, shop, shot, sick, SIDL, Sidpn, sif, sima, Sin3A, Sirt1, Sirt6, SK, Sk1,
Sk2, skd, SkpA, sktl, sky, slam, SLC5A11, sle, SLIRP1, SLIRP2, SLO2, sloth1, sloth2, sls, slv, sm, SMC2, SMC6, smg, Smg5, Smn, smp-30, Smyd3, SmydA-3, SmydA-8,
Snapin, SNF4Agamma, snoRNA:185, snoRNA:Irbp-a, snoRNA:M, snoRNA:Me18S-A469, snoRNA:Me18S-C1831, snoRNA:Me28S-A774a, snoRNA:Me28S-A774b, snoRNA:Me28S-G2173, snoRNA:Me28S-G3255a, snoRNA:Me28S-G980, snoRNA:Me28S-U2134a, snoRNA:Me28S-U2134b, snoRNA:Or-aca5, snoRNA:Or-CD11a, snoRNA:Or-CD11b, snoRNA:Or-CD11c, snoRNA:Psi18S-1295, snoRNA:Psi18S-1347a, snoRNA:Psi28S-1175a, snoRNA:Psi28S-2444, snoRNA:Psi28S-2562, snoRNA:Psi28S-2626, snoRNA:Psi28S-2949,
snoRNA:Psi28S-3327a, snoRNA:U49:66Da, snoRNA:U49:66Db, sNPF, snRNA:7SKa, snRNA:U4:38AB, snRNA:U5:35D, SNRPG, snu, Snx21, Sodh1, sol, Son, sotv, sowah, Sox14, sp3, spas, Spase22-23, SPE, Spec2, spi, spidey, Spn, spn-A,
Spn100A, Spn27A, Spred, spri, Sptr, Sptz, sqa, sqd, Sqor, Src64B, Srg2, Srp14, Srp72, Srpk79D, Srrm234, Sry-delta, Sse, Ssl1, SsRbeta, ssx, St2, sta, stan, stc, stg,
sti, Strica, Stt3A, sturkopf, stv, stwl, sty, Su(H), Su(P), Su(z)12, subdued, sug, sut1, sut4, SuUR, Svil, svr, sw, swa, Syp, Sys1, Syt12, Sytalpha, Syx16, Syx1A,
Syx4, t-cup, T3dh, tacc, tadr, Taf4, Taf5, Tak1, tamo, Tango10, Tango2, TBC1D23, TBC1d7, Tbcd, Tbh, Tcs5, Tdh, tefu, Tehao, temp, Ten-a, Tet, TfIIA-L, tgy, TH1,
THG, ThrRS, tim, Tim10, Tim17b1, Timp, tin, Tina-1, Tlk, Tmem18, Tmem63, tmod, Tmx3, tnc, Tnpo, Tnpo-SR, Tob, Toll-7, Tom7, Top1, tou, TP53INP, TppII, Tpst, Traf6,
tral, TRAM, Treh, Trim9, trio, TrissinR, Trmt6, tRNA:Asp-GTC-1-4, tRNA:Cys-GCA-1-3, tRNA:Gln-TTG-2-1, tRNA:Glu-CTC-3-1, tRNA:His-GTG-1-2, tRNA:His-GTG-1-3, tRNA:Leu-CAA-2-2, tRNA:Lys-CTT-1-12, tRNA:Trp-CCA-2-2, tRNA:Tyr-GTA-1-7, tRNA:Tyr-GTA-1-8, tRNA:Val-TAC-1-1, trol, trp, trv, Try29F, Tsf2, Tsp29Fb,
Tsp2A, Tsp3A, Tsp42Eg, Tsp42El, Tsp42Eq, Tsp42Er, Tsp5D, tst, tsu, Ttc1, Ttc19, tth, TTLL12, TTLL6A, ttm50, ttv, tty, tun, Tusp, tutl, twf, twz, tyn, TyrR, tzn,
U2af50, Uba2, Ubc6, UbcE2H, UbcE2M, Uck, Ucp4A, Ufsp1, Ugalt, Ugt301D1, Ugt302C1, Ugt302E1, Ugt302K1, Ugt303B3, Ugt317A1, Ugt35C1, Ugt37D1, Uhg4, UK114, unc-13, unc-13-4A, unc-5, Unc50, unc80, uno,
upd2, uri, usp, Usp12-46, Usp30, Usp8, Utx, veil, velo, ver, vers, Vha100-2, Vha16-1, Vha16-5, Vha36-1, Vha68-1, vig, Vinc, Vps13, Vps36, Vps50, vri, Vrp1, wake, wdb,
wdp, Wdr24, Wdr37, wgn, whd, wkd, wls, wmd, wntD, wtrw, X11L, X11Lbeta, Xbp1, Xe7, Xport-A, Xport-B, yin, Ykt6, YME1L, Yp2, Ype, yps, yuri, Z600, Zasp52,
zf30C, Zfrp8, Zif, Zip99C, ZnT41F, ZnT63C, ZnT77C, zormin
